# maintenance of transcriptional fidelity during transcription elongation by RNA polymerase II

Organism: Xenopus tropicalis
Source: Gene Ontology annotations
Aspect: biological process
Evidence codes: IBA biological aspect of ancestor

Suppression of the occurrence of transcriptional errors, such as substitutions and/or insertions of nucleotides that do not correctly match the template base, during the process of transcription elongation from an RNA polymerase II promoter.

Genes annotated directly (1):
- polr2i (polymerase (RNA) II subunit I): involved in, IBA

Identifier: GO:0001193
Synonyms: maintenance of transcriptional fidelity during DNA-dependent transcription elongation from RNA polymerase II promoter; maintenance of transcriptional fidelity during DNA-templated transcription elongation from RNA polymerase II promoter
Parent terms: is a maintenance of transcriptional fidelity during transcription elongation; part of transcription elongation by RNA polymerase II
